Schizont
Homo sapiens, Enrichr library Jensen TISSUES

Set type: genes or proteins expressed in a tissue or cell type
Resource: http://tissues.jensenlab.org/

Genes (15):
ORC1, NKTR, GYPA, EPB41, TPR, DHPS, PIK3R5, GNG8, DENND2B, TEX28P1, SPAG1, AKR1C2, TEX28P2, PARVA, KRT83
